vitamin D binding
Gallus gallus, Gene Ontology annotations

Binding to vitamin D, any of a group of related, fat-soluble compounds that are derived from delta-5,7 steroids and play a central role in calcium metabolism. Specific forms of vitamin D include calciferol (ergocalciferol; vitamin D2) and cholecalciferol (calciol; vitamin D3).

Identifier: GO:0005499
Parent terms: is a steroid binding; is a vitamin binding
Child terms with annotated genes: D3 vitamins binding (3)
Aspect: molecular function
Evidence codes: IBA biological aspect of ancestor; IDA direct assay; IEA electronic annotation

Genes annotated directly (2):
- VDR (vitamin D (1,25- dihydroxyvitamin D3) receptor): enables, IDA PMID:15272054; IBA
- GC (GC vitamin D binding protein): enables, IEA; IBA

Further genes annotated to more specific terms (1):
- CYP2R1 (cytochrome P450 family 2 subfamily R member 1)
